Organism: Homo sapiens
Source: ChEA3 tissue library, endocrine glands
Content: genes co-expressed with the factor in samples of this tissue

Co-expressed genes (300):
RPL36P2, TUBAP2, HECW1, LMNTD1, AC005480.1, CAMKMT, LY6G5C, BORCS5, CTC-539A10.7, RPS27P23, SELENOWP1, TUBB8P7, RP11-175B9.3, RP11-734J24.1, RPL23AP71, RP11-23E10.4, OTOA, TMCO2, ACTBP8, IDNK, TLR3, RP11-529H20.3, EIF3LP2, RPL5P10, JMJD4,
ABI3, RPL12P25, RP1-228P16.7, AC009362.2, RP11-359H3.1, HNRNPA1P22, RPS4XP13, RP11-390K5.1, RP11-115L11.1, TMEM42, AC012501.3, RPL15P20, RPS4XP6, ANKRD37, SNX29P1, ACTBP14, HTR1D, RP4-570O12.2, MTND2P9, RP11-389O22.5, AP000350.10, PMVK, ACTG1P14, FMO9P, AP000687.1,
AL358852.1, RP11-959F10.5, CTD-2015H6.2, IGBP1P1, PLSCR5, AC010492.5, RP11-1166P10.7, RSU1P2, AC096649.1, AIMP2, HNRNPA1P38, RP11-481K16.2, RP11-118H4.1, RP11-25H11.1, NOXRED1, FASLG, AC025750.5, ZNF71, USP50, AC093106.4, RPL12P10, RP11-3L10.3, RPL23AP65, TREM2, AC017083.2,
SACK1C, RP11-420H19.3, ACTG1P20, EEF1A1P24, PYHIN1, NTAQ1, CTD-2073O6.1, FUT2BP, AC008065.1, RPL26P35, RAD51B, RPL21P129, RPL5P17, LY86, LRRC3, ARHGDIG, RP11-435F13.2, CYP2F1, ENPP6, STYXL1, RP11-34P1.2, CTD-2124B8.2, RP11-33O4.2, ATXN7L1, NT5C3B,
CYTH4, MTND5P12, PABPC1P4, RPL23AP35, RPSAP4, ANHX, TYROBP, AC010677.5, LZIC, PRELID3A, AC079250.1, AC018735.1, ALKBH7, RPS26P28, INTS9, RPL5P9, RHOG, FBXO6, RP11-193E15.4, RP11-330H6.5, CD53, PDE4B, MTRNR2L5, RPS3AP47, ULK2,
FLT3LG, LAT2, TTC16, CPPED1, ENOPH1, LGI1, FNDC5, CTC-429P9.4, OSGEP, RPS11P5, C21orf58, MYL12BP2, RP11-383G10.3, GPX1, RPSAP19, AC096664.1, TRMT10C, RP11-12M9.4, UGT2A1, BLNK, TSPAN19, ZNF461, ACTG1P15, ARMH3, PM20D2,
RPS3P6, EIF4EBP1, AC008753.3, RASL12, EEF1A1P19, WNT9A, GCSAML, CTA-351J1.1, NBDY, GTSF1, RPSAP47, MILR1, CDC123, INTS14, SAMD1, VSIG1, RP11-159H3.1, YDJC, HCCS, NFATC2, QARS, ORC2, TMEM18, FBXO11, SLC26A8,
GMCL1, RP11-7F17.1, ZNF134, PMS2P4, TESMIN, RNASE6, ALDOAP2, SUGP1, RRAGA, BDH1, RP11-114H7.1, ISOC1, PRMT2, SMN2, MIR1915HG, RPS11P7, SUMO3, PTMAP2, PARVG, CDK10, GIMAP5, EEF1A1P22, LIX1L, ZNF227, HAMP,
HNRNPA1P39, RPS27AP1, FCER1G, ADAM5, AL049794.1, BLOC1S2, GALNT16, CTC-575D19.1, MRPL48, CSF2RA, DOK1, HERC2P4, RP11-134K1.2, HLA-DRB3, H3P16, FSCN3, PLA2G2D, EEF1GP2, ZCRB1, TRMT13, P2RX3, ALOX5, SEC22A, HARBI1, IFI27L2,
NHEJ1, GPR37L1, SLC13A4, GIMAP4, ZW10, SNX10, RP11-829H16.2, FCGRT, FTLP5, CD48, FBXW10, MTND5P10, IRF2, Z97634.3, AC004813.1, RPL39L, DCXR, RP11-461G12.2, FTH1P1, CD68, RP1-89D4.1, ACYP1, ALS2, PPCS, ZNF429,
ANKRD39, TMEM147, HNRNPA1P4, RP11-583F2.1, BANF1P3, YIPF1, ZFAND2B, PTPN18, CCDC40, SGMS1, RPL23AP57, ECD, COPS9, RP11-691N7.6, RP11-564A8.4, SVOP, CNOT8, C1QC, C1QB, RP11-288H12.3, TWF2, CCR1, RP11-234A1.1, FRG2, ABCA17P,
RP11-778D9.4, RP11-298I3.5, RP11-665C16.9, RPSAP75, LRRC34, FAM161B, TRNAU1AP, TMEM267, SF3B6, EIF3H, AL353898.1, RBIS, OCEL1, COPS7B, DCAF4L2, PKMYT1, EOGT, TAF13, PLAC8, ITGA10, KRT10-AS1, CTC-484M2.1, RPL23AP63, IDH2, GTF2IP7

Transcription factor: ZNF786 (zinc finger protein 786)
